forebrain development (GO:0030900)
Homo sapiens, miEAA, GO Annotations indirect mature

microRNAs (227):
hsa-miR-4725-3p, hsa-miR-6778-3p, hsa-miR-4659a-3p, hsa-miR-744-3p, hsa-miR-638, hsa-miR-142-5p, hsa-miR-6780b-5p, hsa-miR-4496, hsa-miR-6814-5p, hsa-miR-511-3p, hsa-miR-646, hsa-miR-6722-3p, hsa-miR-641, hsa-miR-155-5p, hsa-miR-302a-3p, hsa-miR-5572, hsa-miR-567, hsa-miR-603, hsa-miR-708-5p, hsa-miR-4757-5p, hsa-miR-6787-3p, hsa-miR-6722-5p, hsa-miR-215-5p, hsa-miR-484, hsa-miR-595,
hsa-miR-302c-3p, hsa-miR-3666, hsa-miR-197-3p, hsa-miR-4731-5p, hsa-miR-4674, hsa-miR-6746-3p, hsa-miR-20a-5p, hsa-miR-548c-3p, hsa-miR-130a-3p, hsa-miR-6774-5p, hsa-miR-7977, hsa-miR-4659b-3p, hsa-miR-302e, hsa-miR-2110, hsa-miR-4284, hsa-miR-6132, hsa-miR-1913, hsa-miR-335-5p, hsa-miR-203a-3p, hsa-miR-6783-3p, hsa-miR-21-5p, hsa-miR-9-3p, hsa-miR-4418, hsa-miR-1244, hsa-miR-512-3p,
hsa-miR-5688, hsa-miR-6736-3p, hsa-miR-4779, hsa-miR-625-5p, hsa-miR-200c-3p, hsa-miR-340-5p, hsa-miR-509-3-5p, hsa-miR-635, hsa-miR-6882-3p, hsa-miR-374a-5p, hsa-miR-200b-3p, hsa-miR-106b-5p, hsa-miR-216b-3p, hsa-miR-140-3p, hsa-miR-4313, hsa-miR-6763-5p, hsa-miR-450b-5p, hsa-miR-1266-3p, hsa-miR-186-5p, hsa-miR-3940-5p, hsa-miR-4778-3p, hsa-miR-4671-3p, hsa-miR-186-3p, hsa-miR-297, hsa-miR-383-3p,
hsa-miR-302b-3p, hsa-miR-6828-5p, hsa-miR-6744-3p, hsa-let-7b-5p, hsa-miR-128-3p, hsa-miR-34c-5p, hsa-miR-1292-3p, hsa-miR-4790-3p, hsa-miR-212-5p, hsa-miR-223-5p, hsa-miR-5693, hsa-let-7d-5p, hsa-miR-373-3p, hsa-miR-34a-5p, hsa-miR-5683, hsa-miR-6836-5p, hsa-miR-6502-3p, hsa-miR-3976, hsa-miR-495-3p, hsa-miR-520e-3p, hsa-miR-6818-5p, hsa-miR-448, hsa-miR-4533, hsa-miR-6852-5p, hsa-miR-509-5p,
hsa-miR-3163, hsa-miR-6740-5p, hsa-miR-302d-3p, hsa-miR-4781-3p, hsa-miR-206, hsa-miR-6869-3p, hsa-miR-145-5p, hsa-miR-652-3p, hsa-miR-5590-3p, hsa-miR-1304-3p, hsa-miR-374b-5p, hsa-miR-301a-3p, hsa-miR-146a-5p, hsa-miR-5680, hsa-miR-4271, hsa-miR-93-5p, hsa-miR-454-3p, hsa-miR-147a, hsa-miR-200a-3p, hsa-miR-5087, hsa-miR-122-5p, hsa-miR-520b-3p, hsa-miR-1343-3p, hsa-miR-3140-5p, hsa-let-7g-3p,
hsa-miR-3605-3p, hsa-miR-522-3p, hsa-miR-526b-3p, hsa-miR-651-5p, hsa-miR-301b-3p, hsa-miR-520c-3p, hsa-miR-4772-3p, hsa-miR-6857-5p, hsa-miR-34b-3p, hsa-miR-6823-5p, hsa-miR-7152-5p, hsa-miR-3620-5p, hsa-miR-140-5p, hsa-miR-6754-3p, hsa-miR-106a-5p, hsa-miR-126-3p, hsa-miR-548az-5p, hsa-miR-576-3p, hsa-miR-4695-5p, hsa-miR-2681-3p, hsa-miR-324-3p, hsa-miR-4668-5p, hsa-miR-4266, hsa-miR-1471, hsa-miR-5197-5p,
hsa-miR-4450, hsa-miR-24-3p, hsa-miR-130b-3p, hsa-miR-1-3p, hsa-miR-4325, hsa-miR-877-3p, hsa-miR-633, hsa-miR-939-3p, hsa-miR-4703-3p, hsa-miR-375-3p, hsa-let-7f-5p, hsa-miR-20b-5p, hsa-miR-4507, hsa-miR-4537, hsa-miR-3178, hsa-miR-26b-5p, hsa-miR-181a-5p, hsa-miR-520g-3p, hsa-miR-6890-3p, hsa-miR-6810-5p, hsa-miR-1587, hsa-miR-6878-3p, hsa-miR-371a-5p, hsa-miR-6875-3p, hsa-miR-4437,
hsa-miR-4486, hsa-miR-6753-5p, hsa-miR-3148, hsa-miR-30c-5p, hsa-miR-4747-5p, hsa-miR-3074-5p, hsa-miR-1226-3p, hsa-miR-8065, hsa-miR-6887-3p, hsa-miR-7156-3p, hsa-miR-1205, hsa-miR-1181, hsa-let-7a-2-3p, hsa-miR-4295, hsa-miR-548t-5p, hsa-miR-520h, hsa-miR-4714-3p, hsa-miR-5690, hsa-miR-450a-2-3p, hsa-miR-519d-3p, hsa-miR-412-3p, hsa-miR-6774-3p, hsa-miR-5196-5p, hsa-miR-1184, hsa-miR-4733-3p,
hsa-miR-3617-5p, hsa-miR-372-3p, hsa-miR-17-5p, hsa-miR-429, hsa-miR-520a-3p, hsa-miR-483-3p, hsa-miR-1909-3p, hsa-miR-5697, hsa-miR-29b-2-5p, hsa-miR-6867-5p, hsa-miR-520d-3p, hsa-miR-216a-5p, hsa-miR-6839-3p, hsa-miR-7108-3p, hsa-miR-6742-3p, hsa-miR-150-5p, hsa-let-7i-5p, hsa-miR-3150a-3p, hsa-miR-28-5p, hsa-miR-578, hsa-miR-2278, hsa-miR-3139, hsa-miR-28-3p, hsa-miR-192-5p, hsa-miR-5589-5p,
hsa-miR-16-5p, hsa-miR-4260
